Organism: Homo sapiens
Source: HumanCyc, ConsensusPathDB

Genes (3):
- ADO (2-aminoethanethiol dioxygenase)
- CSAD (cysteine sulfinic acid decarboxylase)
- CDO1 (cysteine dioxygenase type 1)

Pathway: taurine biosynthesis
